# Stat3 (signal transducer and activator of transcription 3) (part 2 of 5)

Organism: Mus musculus
Source: TFLink, small- and large-scale evidence

Targets, continued:
Csnk2a1, Csnk2a2, Csnk2b, Cspg4, Cspg4b, Cspg5, Cspp1, Csrnp1, Csrnp2, Csrnp3, Csrp1, Csrp2, Cst11, Cst3, Cst6, Cst7, Cst8, Csta2, Csta3, Cstad, Cstb, Cstdc2, Cstdc4, Cstdc5, Cstdc6,
Cstf1, Cstf2, Cstf2t, Cstf3, Ct47, Ctbp1, Ctbp2, Ctbs, Ctc1, Ctcf, Ctdnep1, Ctdp1, Ctdsp1, Ctdsp2, Ctdspl, Ctdspl2, Ctf1, Ctf2, Cth, Ctif, Ctla2a, Ctla2b, Ctla4, Ctnna1, Ctnna2,
Ctnna3, Ctnnal1, Ctnnb1, Ctnnbip1, Ctnnbl1, Ctnnd1, Ctnnd2, Ctns, Ctps1, Ctps2, Ctr9, Ctrb1, Ctrc, Cts8, Ctsa, Ctsb, Ctsc, Ctsd, Ctse, Ctsf, Ctsg, Ctsh, Ctsk, Ctsl, Ctso,
Ctss, Ctsw, Ctsz, Cttn, Cttnbp2, Cttnbp2nl, Ctu1, Ctu2, Ctxn1, Ctxn2, Cubn, Cuedc1, Cuedc2, Cul1, Cul2, Cul3, Cul4a, Cul4b, Cul5, Cul7, Cul9, Cuta, Cutal, Cutc, Cux1,
Cux2, Cwc15, Cwc22, Cwc25, Cwc27, Cwf19l1, Cwf19l2, Cwh43, Cx3cl1, Cx3cr1, Cxadr, Cxcl1, Cxcl10, Cxcl11, Cxcl12, Cxcl13, Cxcl14, Cxcl16, Cxcl17, Cxcl2, Cxcl3, Cxcl5, Cxcl9, Cxcr1, Cxcr2,
Cxcr3, Cxcr4, Cxcr5, Cxcr6, Cxxc1, Cxxc4, Cxxc5, Cyb561, Cyb561a3, Cyb561d1, Cyb561d2, Cyb5a, Cyb5b, Cyb5d1, Cyb5d2, Cyb5r1, Cyb5r2, Cyb5r3, Cyb5r4, Cyb5rl, Cyba, Cybb, Cybc1, Cybrd1, Cyc1,
Cycs, Cyfip1, Cyfip2, Cyhr1, Cyld, Cyp11a1, Cyp11b1, Cyp17a1, Cyp1a1, Cyp1b1, Cyp20a1, Cyp24a1, Cyp26b1, Cyp27a1, Cyp27b1, Cyp2a4, Cyp2ab1, Cyp2b10, Cyp2c23, Cyp2c66, Cyp2c67, Cyp2d10, Cyp2d22, Cyp2d40, Cyp2d9,
Cyp2e1, Cyp2f2, Cyp2g1, Cyp2j11, Cyp2j5, Cyp2j6, Cyp2j9, Cyp2r1, Cyp2s1, Cyp2t4, Cyp2u1, Cyp2w1, Cyp39a1, Cyp3a13, Cyp3a57, Cyp46a1, Cyp4a10, Cyp4a14, Cyp4a31, Cyp4b1, Cyp4f13, Cyp4f14, Cyp4f15, Cyp4f16, Cyp4f17,
Cyp4f18, Cyp4f40, Cyp4v3, Cyp51, Cyp7a1, Cyp7b1, Cyp8b1, Cyren, Cyria, Cyrib, Cys1, Cysltr1, Cysltr2, Cysrt1, Cystm1, Cyth1, Cyth2, Cyth3, Cyth4, Cytip, Czib, D030025P21Rik, D130043K22Rik, D130052B06Rik, D16Ertd472e,
D17H6S53E, D2hgdh, D330020A13Rik, D3Ertd751e, D430041D05Rik, D5Ertd579e, D630036H23Rik, D630039A03Rik, D630045J12Rik, D6Ertd527e, D7Ertd443e, D8Ertd738e, D930020B18Rik, D930048N14Rik, Daam1, Dab1, Dab2, Dab2ip, Dach1, Dach2, Dact1, Dact2, Dact3, Dad1, Dag1,
Dagla, Daglb, Dalrd3, Dand5, Dao, Dap, Dap3, Dapk1, Dapk2, Dapk3, Dapl1, Dapp1, Dars1, Dars2, Daw1, Daxx, Dazap1, Dazap2, Dazl, Dbf4, Dbh, Dbi, Dbil5, Dbn1, Dbndd1,
Dbndd2, Dbnl, Dbp, Dbr1, Dbt, Dcaf1, Dcaf10, Dcaf11, Dcaf12, Dcaf13, Dcaf15, Dcaf17, Dcaf4, Dcaf5, Dcaf6, Dcaf7, Dcaf8, Dcakd, Dcbld1, Dcbld2, Dcdc2a, Dcdc2b, Dck, Dclk1, Dclk2,
Dclk3, Dclre1a, Dclre1b, Dclre1c, Dcn, Dcp1a, Dcp1b, Dcp2, Dcph1, Dcps, Dcst1, Dcstamp, Dctd, Dctn1, Dctn2, Dctn3, Dctn4, Dctn5, Dctn6, Dctpp1, Dcun1d1, Dcun1d2, Dcun1d3, Dcun1d4, Dcun1d5,
Dcxr, Dda1, Ddah1, Ddah2, Ddb1, Ddb2, Ddc, Ddhd1, Ddhd2, Ddi1, Ddi2, Ddias, Ddit3, Ddit4, Ddit4l, Ddn, Ddo, Ddost, Ddr1, Ddrgk1, Ddt, Ddx1, Ddx10, Ddx11, Ddx17,
Ddx18, Ddx19a, Ddx19b, Ddx20, Ddx21, Ddx23, Ddx24, Ddx25, Ddx27, Ddx31, Ddx39a, Ddx39b, Ddx3x, Ddx3y, Ddx4, Ddx41, Ddx42, Ddx43, Ddx46, Ddx47, Ddx49, Ddx50, Ddx51, Ddx52, Ddx54,
Ddx55, Ddx56, Ddx59, Ddx6, Ddx60, Deaf1, Decr1, Decr2, Dedd, Dedd2, Def6, Def8, Defb1, Defb12, Defb2, Defb23, Defb25, Defb29, Defb30, Defb36, Defb38, Defb42, Defb5, Defb50, Degs1,
Dek, Dele1, Dennd10, Dennd11, Dennd1a, Dennd1b, Dennd1c, Dennd2a, Dennd2b, Dennd2c, Dennd2d, Dennd3, Dennd4a, Dennd4b, Dennd4c, Dennd5a, Dennd5b, Dennd6a, Dennd6b, Denr, Depdc1a, Depdc1b, Depdc5, Depdc7, Depp1,
Deptor, Dera, Derl1, Derl2, Derl3, Derpc, Desi1, Desi2, Det1, Deup1, Dexi, Dffa, Dffb, Dgat1, Dgat2, Dgcr2, Dgcr6, Dgcr8, Dgka, Dgkd, Dgke, Dgkg, Dgkh, Dgki, Dgkq,
Dgkz, Dglucy, Dguok, Dhcr24, Dhcr7, Dhdds, Dhdh, Dhfr, Dhodh, Dhps, Dhrs1, Dhrs11, Dhrs13, Dhrs2, Dhrs3, Dhrs4, Dhrs7, Dhrs7b, Dhrs9, Dhtkd1, Dhx15, Dhx16, Dhx29, Dhx30, Dhx32,
Dhx33, Dhx34, Dhx35, Dhx36, Dhx37, Dhx38, Dhx40, Dhx57, Dhx58, Dhx8, Dhx9, Diablo, Diaph1, Diaph2, Diaph3, Dicer1, Dido1, Dimt1, Dio2, Dio3, Dip2a, Dip2b, Dip2c, Dipk1a, Dipk1b,
Dipk2a, Dipk2b, Diras1, Diras2, Dis3, Dis3l, Dis3l2, Disc1, Disp1, Disp2, Disp3, Dixdc1, Dkc1, Dkkl1, Dlat, Dlc1, Dld, Dlec1, Dlg1, Dlg2, Dlg3, Dlg4, Dlg5, Dlgap1, Dlgap2,
Dlgap3, Dlgap4, Dlgap5, Dlk1, Dlk2, Dll1, Dll3, Dll4, Dlst, Dlx1, Dlx2, Dlx3, Dlx4, Dlx6, Dmac1, Dmac2, Dmac2l, Dmap1, Dmbt1, Dmbx1, Dmc1, Dmd, Dmgdh, Dmkn, Dmp1,
Dmpk, Dmrt3, Dmrta2, Dmrtb1, Dmtf1, Dmtn, Dmwd, Dmxl1, Dmxl2, Dna2, Dnaaf1, Dnaaf10, Dnaaf11, Dnaaf19, Dnaaf2, Dnaaf3, Dnaaf4, Dnaaf5, Dnaaf6, Dnah1, Dnah10, Dnah11, Dnah12, Dnah14, Dnah17,
Dnah2, Dnah3, Dnah6, Dnah7a, Dnah7b, Dnah7c, Dnah8, Dnah9, Dnai1, Dnai2, Dnai3, Dnai4, Dnai7, Dnaja1, Dnaja2, Dnaja3, Dnaja4, Dnajb1, Dnajb11, Dnajb12, Dnajb13, Dnajb14, Dnajb2, Dnajb3, Dnajb4,
Dnajb5, Dnajb6, Dnajb9, Dnajc1, Dnajc10, Dnajc11, Dnajc12, Dnajc13, Dnajc14, Dnajc15, Dnajc16, Dnajc17, Dnajc18, Dnajc19, Dnajc2, Dnajc21, Dnajc22, Dnajc24, Dnajc25, Dnajc27, Dnajc28, Dnajc3, Dnajc30, Dnajc4, Dnajc5,
Dnajc5b, Dnajc6, Dnajc7, Dnajc8, Dnajc9, Dnal1, Dnal4, Dnali1, Dnase1, Dnase1l1, Dnase1l2, Dnase1l3, Dnase2a, Dnase2b, Dnd1, Dner, Dnhd1, Dnlz, Dnm1, Dnm1l, Dnm2, Dnm3, Dnmt1, Dnmt3a, Dnmt3b,
Dnmt3l, Dnpep, Dnph1, Dntt, Dnttip1, Dnttip2, Doc2a, Doc2b, Dock1, Dock10, Dock11, Dock2, Dock3, Dock4, Dock5, Dock6, Dock7, Dock8, Dock9, Dohh, Dok1, Dok2, Dok3, Dok4, Dok6,
Dok7, Dolk, Dolpp1, Donson, Dop1a, Dop1b, Dot1l, Dpagt1, Dpcd, Dpep1, Dpep2, Dpf1, Dpf2, Dpf3, Dph1, Dph2, Dph3, Dph5, Dph6, Dph7, Dpm1, Dpm2, Dpm3, Dpp3, Dpp4,
Dpp7, Dpp8, Dpp9, Dppa1, Dpy19l1, Dpy19l3, Dpy19l4, Dpy30, Dpyd, Dpys, Dpysl2, Dpysl3, Dpysl4, Dpysl5, Dqx1, Dr1, Dram1, Dram2, Drap1, Draxin, Drc1, Drc10, Drc11l, Drc12, Drc2,
Drc3, Drc4, Drc7, Drc8, Drd1, Drd4, Drg1, Drg2, Drosha, Drp2, Dsc2, Dscc1, Dse, Dsel, Dsg2, Dsn1, Dsp, Dst, Dstn, Dstyk, Dtd1, Dtd2, Dthd1, Dtl, Dtna,
Dtnb, Dtnbp1, Dtwd1, Dtwd2, Dtx1, Dtx2, Dtx3, Dtx3l, Dtx4, Dtymk, Duox1, Duox2, Duoxa1, Duoxa2, Dus1l, Dus2, Dus3l, Dus4l, Dusp1, Dusp10, Dusp11, Dusp12, Dusp13, Dusp14, Dusp15,
Dusp16, Dusp18, Dusp19, Dusp2, Dusp22, Dusp23, Dusp26, Dusp28, Dusp29, Dusp3, Dusp4, Dusp5, Dusp6, Dusp7, Dusp8, Dusp9, Dut, Dux, Duxf4, Dvl1, Dvl2, Dvl3, Dxo, Dym, Dynap,
Dync1h1, Dync1i2, Dync1li1, Dync1li2, Dync2h1, Dync2i1, Dync2li1, Dynll1, Dynll2, Dynlrb1, Dynlrb2, Dynlt1, Dynlt2b, Dynlt3, Dynlt4, Dynlt5, Dyrk1a, Dyrk1b, Dyrk2, Dyrk3, Dyrk4, Dysf, Dzank1, Dzip1, Dzip1l,
Dzip3, E030018B13Rik, E030030I06Rik, E130114P18Rik, E130116L18Rik, E130208F15Rik, E230025N22Rik, E2f1, E2f2, E2f3, E2f4, E2f5, E2f6, E2f7, E2f8, E330034G19Rik, E4f1, Eaf1, Eaf2, Eapp, Ear14, Ears2, Ebag9, Ebf1, Ebf2,
Ebf3, Ebf4, Ebi3, Ebna1bp2, Ebp, Ebpl, Ecd, Ece1, Ece2, Ecel1, Ech1, Echdc1, Echdc2, Echdc3, Echs1, Eci1, Eci2, Eci3, Ecm1, Ecpas, Ecscr, Ecsit, Ect2, Ect2l, Eda,
Eda2r, Edar, Edaradd, Edc3, Edc4, Edem1, Edem2, Edem3, Edf1, Edn1, Edn3, Ednrb, Edrf1, Eea1, Eed, Eef1a1, Eef1a2, Eef1akmt1, Eef1akmt2, Eef1akmt3, Eef1akmt4, Eef1b2, Eef1d, Eef1e1, Eef1g,
Eef2, Eef2k, Eef2kmt, Eefsec, Eeig1, Eeig2, Eepd1, Efcab11, Efcab12, Efcab14, Efcab3, Efcab5, Efcab6, Efcab7, Efcab8, Efcab9, Efcc1, Efemp1, Efemp2, Efhb, Efhc1, Efhd1, Efhd2, Efl1, Efna1,
Efna3, Efna4, Efna5, Efnb1, Efnb2, Efr3a, Efr3b, Efs, Eftud2, Egf, Egfl7, Egflam, Egfr, Egln1, Egln2, Egln3, Egr1, Egr2, Egr3, Egr4, Ehbp1, Ehbp1l1, Ehd1, Ehd2, Ehd3,
Ehd4, Ehf, Ehhadh, Ehmt1, Ehmt2, Ei24, Eid1, Eid2, Eid2b, Eif1, Eif1a, Eif1ad, Eif1ad15, Eif1ax, Eif1b, Eif2a, Eif2ak1, Eif2ak2, Eif2ak3, Eif2ak4, Eif2b1, Eif2b2, Eif2b3, Eif2b4, Eif2b5,
Eif2d, Eif2s1, Eif2s2, Eif2s3x, Eif3a, Eif3b, Eif3c, Eif3d, Eif3e, Eif3f, Eif3g, Eif3h, Eif3i, Eif3j1, Eif3j2, Eif3k, Eif3l, Eif3m, Eif4a1, Eif4a2, Eif4a3, Eif4b, Eif4e, Eif4e1b, Eif4e2,
Eif4e3, Eif4ebp1, Eif4ebp2, Eif4ebp3, Eif4enif1, Eif4g1, Eif4g2, Eif4g3, Eif4h, Eif5, Eif5a, Eif5a2, Eif5b, Eif6, Eipr1, Elac1, Elac2, Elapor1, Elapor2, Elavl1, Elavl2, Elavl4, Elf1, Elf2, Elf3,
Elf4, Elf5, Elfn1, Elfn2, Elk1, Elk3, Elk4, Ell, Ell2, Ell3, Elmo1, Elmo2, Elmo3, Elmod1, Elmod2, Elmod3, Eln, Eloa, Elob, Elobl, Eloc, Elof1, Elovl1, Elovl2, Elovl3,
Elovl4, Elovl5, Elovl6, Elovl7, Elp1, Elp2, Elp3, Elp4, Elp5, Elp6, Emb, Emc1, Emc10, Emc2, Emc3, Emc4, Emc6, Emc7, Emc8, Emc9, Emd, Eme1, Eme2, Emg1, Emid1,
Emilin1, Emilin2, Eml1, Eml2, Eml3, Eml4, Eml5, Eml6, Emp1, Emp2, Emp3, Emsy, Emx1, Emx2, En1, En2, Enah, Enam, Enc1, Endod1, Endog, Endou, Endov, Eng, Engase,
Enho, Enkd1, Enkur, Eno1, Eno2, Eno3, Eno4, Enoph1, Enox1, Enox2, Enpep, Enpp1, Enpp2, Enpp3, Enpp4, Enpp5, Ensa, Enthd1, Entpd1, Entpd2, Entpd3, Entpd5, Entpd6, Entpd7, Entpd8,
Entr1, Entrep1, Entrep3, Eny2, Eogt, Eomes, Ep300, Ep400, Epas1, Epb41, Epb41l1, Epb41l2, Epb41l4a, Epb41l4b, Epb41l5, Epb42, Epc1, Epc2, Epcam, Epdr1, Epg5, Epha1, Epha2, Epha3, Epha4,
Epha5, Epha6, Epha7, Epha8, Ephb1, Ephb2, Ephb3, Ephb4, Ephb6, Ephx1, Ephx2, Ephx4, Epm2a, Epm2aip1, Epn1, Epn2, Epn3, Epo, Epop, Epor, Eppin, Eprs1, Eps15, Eps15l1, Eps8,
Eps8l1, Eps8l2, Epsti1, Epx, Eral1, Erap1, Eras, Erbb2, Erbb3, Erbb4, Erbin, Erc1, Ercc1, Ercc2, Ercc3, Ercc4, Ercc5, Ercc6, Ercc6l, Ercc6l2, Ercc8, Ereg, Erfe, Erg, Erg28,
Ergic1, Ergic2, Ergic3, Erh, Eri1, Eri2, Eri3, Erich1, Erich2, Erich3, Erich4, Erich6, Erlec1, Erlin1, Erlin2, Erln, Ermn, Ermp1, Ern1, Ero1a, Ero1b, Erp29, Erp44, Errfi1, Esam,
Esco1, Esco2, Esd, Esf1, Esm1, Esp4, Espl1, Espn, Esr1, Esr2, Esrp1, Esrp2, Esrra, Esrrb, Esrrg, Ess2, Esx1, Esyt1, Esyt2, Esyt3, Etaa1, Etf1, Etfa, Etfb, Etfbkmt,
Etfdh, Etfrf1, Etl4, Etnk1, Etnk2, Etnppl, Ets1, Ets2, Etv1, Etv3, Etv4, Etv5, Etv6, Eva1a, Eva1b, Eva1c, Evc, Evc2, Evi2a, Evi2b, Evi5, Evi5l, Evl, Evpl, Evx1,
Evx2, Ewsr1, Exd1, Exd2, Exo1, Exo5, Exoc1, Exoc2, Exoc3, Exoc3l4, Exoc4, Exoc5, Exoc6, Exoc6b, Exoc7, Exoc8, Exog, Exosc1, Exosc10, Exosc2, Exosc3, Exosc4, Exosc5, Exosc7, Exosc8,
Exosc9, Exph5, Ext1, Ext2, Extl1, Extl2, Extl3, Eya1, Eya2, Eya3, Eya4, Ezh1, Ezh2, Ezr, F10, F11, F11r, F12, F13a1, F2, F2r, F2rl1, F2rl2, F2rl3, F3,
F5, F7, F8, F8a, F9, Fa2h, Faah, Faap100, Faap20, Faap24, Fabp3, Fabp4, Fabp5, Fabp7, Fadd, Fads1, Fads2, Fads3, Fads6, Faf1, Faf2, Fah, Fahd1, Fahd2a, Faim,
Faiml, Fam107a, Fam107b, Fam110a, Fam110b, Fam110c, Fam110d, Fam111a, Fam114a1, Fam114a2, Fam117a, Fam117b, Fam120a, Fam120b, Fam120c, Fam124a, Fam124b, Fam131a, Fam131b, Fam133b, Fam135a, Fam13a, Fam13b, Fam13c, Fam149a,
Fam149b, Fam151a, Fam151b, Fam161a, Fam161b, Fam162a, Fam163b, Fam167a, Fam167b, Fam168a, Fam168b, Fam169b, Fam171a1, Fam171a2, Fam171b, Fam174a, Fam174b, Fam174c, Fam178b, Fam181a, Fam181b, Fam184a, Fam184b, Fam185a, Fam187a,
Fam187b, Fam193a, Fam193b, Fam199x, Fam204a, Fam209, Fam20a, Fam20b, Fam20c, Fam216a, Fam217b, Fam219a, Fam219b, Fam220a, Fam221a, Fam221b, Fam222a, Fam222b, Fam227a, Fam227b, Fam228b, Fam229b, Fam234a, Fam234b, Fam240a,
Fam241a, Fam241b, Fam243, Fam32a, Fam3a, Fam3b, Fam3c, Fam43a, Fam43b, Fam47c, Fam47e, Fam50a, Fam50b, Fam53a, Fam53b, Fam53c, Fam72a, Fam76a, Fam76b, Fam78a, Fam78b, Fam81a, Fam89a, Fam89b, Fam8a1,
Fam90a1a, Fam90a1b, Fam91a1, Fam98a, Fam98b, Fam98c, Fan1, Fanca, Fancb, Fancc, Fancd2, Fance, Fancf, Fancg, Fanci, Fancl, Fancm, Fank1, Fap, Far1, Farp1, Farp2, Fars2, Farsa, Farsb,
Fas, Fasl, Fasn, Fastk, Fastkd1, Fastkd2, Fastkd3, Fastkd5, Fat1, Fat4, Fate1, Fau, Faxc, Fbf1, Fbh1, Fbl, Fblim1, Fbll1, Fbln1, Fbln2, Fbn1, Fbn2, Fbp1, Fbp2, Fbrsl1,
Fbxl12, Fbxl13, Fbxl14, Fbxl15, Fbxl16, Fbxl17, Fbxl18, Fbxl19, Fbxl2, Fbxl20, Fbxl21, Fbxl3, Fbxl4, Fbxl5, Fbxl6, Fbxl7, Fbxl8, Fbxl9, Fbxo10, Fbxo11, Fbxo15, Fbxo17, Fbxo2, Fbxo21, Fbxo22,
Fbxo24, Fbxo25, Fbxo27, Fbxo28, Fbxo3, Fbxo30, Fbxo31, Fbxo32, Fbxo33, Fbxo34, Fbxo36, Fbxo38, Fbxo39, Fbxo4, Fbxo40, Fbxo41, Fbxo42, Fbxo43, Fbxo44, Fbxo45, Fbxo46, Fbxo47, Fbxo48, Fbxo5, Fbxo6,
Fbxo7, Fbxo8, Fbxo9, Fbxw10, Fbxw11, Fbxw17, Fbxw18, Fbxw2, Fbxw26, Fbxw4, Fbxw5, Fbxw7, Fbxw8, Fbxw9, Fcer1g, Fcf1, Fcgbp, Fcgr1, Fcgr2b, Fcgr3, Fcgr4, Fcgrt, Fcho1, Fcho2, Fchsd1,
Fchsd2, Fcmr, Fcna, Fcor, Fcrl1, Fcrl5, Fcrl6, Fcrlb, Fcsk, Fdft1, Fdps, Fdx1, Fdx2, Fdxacb1, Fdxr, Fech, Fem1a, Fem1b, Fem1c, Fen1, Fer, Fer1l4, Fer1l5, Fermt2, Fermt3,
Ferry3, Fes, Fetub, Fev, Fez1, Fez2, Fezf1, Fezf2, Ffar2, Ffar3, Ffar4, Fga, Fgb, Fgd1, Fgd2, Fgd3, Fgd4, Fgd5, Fgd6, Fgf1, Fgf10, Fgf11, Fgf13, Fgf14, Fgf15,
Fgf16, Fgf17, Fgf18, Fgf2, Fgf20, Fgf5, Fgf7, Fgf9, Fgfbp3, Fgfr1, Fgfr1op2, Fgfr2, Fgfr3, Fgfr4, Fgfrl1, Fgg, Fggy, Fgl1, Fgl2, Fgr, Fh1, Fhad1, Fhdc1, Fhip1b, Fhip2a,
Fhip2b, Fhit, Fhl1, Fhl2, Fhl3, Fhl4, Fhod1, Fhod3, Fibcd1, Fibp, Ficd, Fig4, Fign, Fignl1, Filip1, Filip1l, Fimp1, Fip1l1, Fis1, Fitm1, Fitm2, Fiz1, Fkbp10, Fkbp11, Fkbp14,
Fkbp15, Fkbp1a, Fkbp1b, Fkbp2, Fkbp3, Fkbp4, Fkbp5, Fkbp7, Fkbp8, Fkbp9, Fkbpl, Fkrp, Fktn, Flacc1, Flad1, Flcn, Fli1, Flii, Flna, Flnb, Flot1, Flot2, Flrt2, Flrt3, Flt3,
Flt3l, Flt4, Flvcr1, Flvcr2, Flywch1, Flywch2, Fmc1, Fmn1, Fmnl1, Fmnl2, Fmnl3, Fmo1, Fmo13, Fmo2, Fmo4, Fmo5, Fmod, Fmr1, Fn1, Fn3k, Fn3krp, Fnbp1, Fnbp1l, Fnbp4, Fndc1,
Fndc10, Fndc11, Fndc3a, Fndc3b, Fndc4, Fndc7, Fndc8, Fndc9, Fnip1, Fnip2, Fnta, Fntb, Focad, Folh1, Folr1, Fos, Fosb, Fosl1, Fosl2, Foxa1, Foxa2, Foxa3, Foxc1, Foxc2, Foxd1,
Foxd2, Foxe1, Foxf1, Foxf2, Foxg1, Foxh1, Foxi1, Foxi3, Foxj1, Foxj2, Foxj3, Foxk1, Foxk2, Foxl2, Foxm1, Foxn1, Foxn2, Foxn3, Foxn4, Foxo1, Foxo3, Foxo4, Foxo6, Foxp1, Foxp2,
Foxp4, Foxq1, Foxred1, Foxred2, Foxs1, Fpgs, Fpgt, Fpr-rs6, Fpr1, Fra10ac1, Fras1, Frat1, Frat2, Frem1, Frem2, Frem3, Frg1, Frg2f1, Frk, Frmd3, Frmd4a, Frmd4b, Frmd5, Frmd6, Frmd8,
Frmpd1, Frrs1, Frs2, Frs3, Fry, Fryl, Frzb, Fsbp, Fscn1, Fscn2, Fscn3, Fsd1, Fsd1l, Fsip1, Fsip2, Fsip2l, Fst, Fstl1, Fstl3, Fstl4, Fstl5, Ftcd, Ftdc1, Fth1, Ftl1,
Fto, Ftsj1, Ftsj3, Fubp1, Fubp3, Fuca1, Fuca2, Fundc1, Fundc2, Fundc2b, Fuom, Furin, Fus, Fut1, Fut10, Fut2, Fut2b, Fut4, Fut7, Fut8, Fut9, Fuz, Fv1, Fxn, Fxr1,
Fxr2, Fxyd2, Fxyd3, Fxyd4, Fxyd5, Fxyd6, Fyb1, Fyb2, Fyco1, Fyn, Fyttd1, Fzd1, Fzd10, Fzd2, Fzd3, Fzd4, Fzd5, Fzd6, Fzd7, Fzd8, Fzd9, Fzr1, G0s2, G2e3, G3bp1,
G3bp2, G430095P16Rik, G6pc1, G6pc3, G6pdx, Gaa, Gab1, Gab2, Gab3, Gabarap, Gabarapl1, Gabarapl2, Gabbr1, Gabbr2, Gabpa, Gabpb1, Gabpb2, Gabrb1, Gabrb3, Gabrd, Gabrg1, Gabrg3, Gabrr1, Gabrr2, Gad1,
Gad2, Gadd45a, Gadd45b, Gadd45g, Gadl1, Gak, Galc, Gale, Galk1, Galk2, Galm, Galns, Galnt1, Galnt10, Galnt11, Galnt12, Galnt13, Galnt14, Galnt15, Galnt16, Galnt17, Galnt18, Galnt2, Galnt3, Galnt4,
Galnt5, Galnt6, Galnt7, Galnt9, Galntl6, Galp, Galr1, Galr2, Galr3, Galt, Gamt, Gan, Ganab, Ganc, Gap43, Gapdh, Gapdhs, Gapt, Gapvd1, Gar1, Garem1, Garem2, Garin1a, Garin1b, Garin3,
Garin5a, Garnl3, Garre1, Gars1, Gart, Gas1, Gas2, Gas2l1, Gas2l3, Gas6, Gas7, Gask1a, Gask1b, Gast, Gata1, Gata2, Gata3, Gata3os, Gata3un, Gata4, Gatad1, Gatad2a, Gatad2b, Gatb, Gatc,
Gatd1, Gatd3a, Gatm, Gba1, Gba2, Gbe1, Gbf1, Gbgt1, Gbp10, Gbp11, Gbp2, Gbp4, Gbp5, Gbp6, Gbp7, Gbp8, Gbp9, Gbx1, Gbx2, Gca, Gcat, Gcc1, Gcc2, Gcdh, Gcfc2,
Gcg, Gch1, Gchfr, Gck, Gckr, Gclc, Gclm, Gcn1, Gcnt1, Gcnt2, Gcnt3, Gcnt4, Gcnt7, Gcsam, Gcsh, Gda, Gdap1, Gdap1l1, Gdap2, Gde1, Gdf1, Gdf11, Gdf3, Gdf5, Gdf6,
Gdf9, Gdi1, Gdi2, Gdpd1, Gdpd2, Gdpd3, Gdpd4, Gdpd5, Gdpgp1, Gem, Gemin2, Gemin4, Gemin5, Gemin6, Gemin7, Gemin8, Gen1, Get1, Get3, Get4, Gfap, Gfer, Gfi1, Gfi1b, Gfm1,
Gfm2, Gfod1, Gfod2, Gfpt1, Gfpt2, Gfra1, Gfra3, Gfra4, Gfus, Gfy, Gga1, Gga2, Gga3, Ggact, Ggct, Ggcx, Ggh, Ggn, Ggnbp1, Ggnbp2, Ggps1, Ggt1, Ggt5, Ggt6, Ggt7,
Ggta1, Gh, Ghdc, Ghitm, Ghr, Ghrh, Ghrl, Ghsr, Gid4, Gid8, Gigyf1, Gigyf2, Gimap1, Gimap3, Gimap4, Gimap5, Gimap6, Gimap7, Gimap8, Gimap9, Gimd1, Gin1, Ginm1, Gins1, Gins2,
Gins3, Gins4, Gipc1, Gipc2, Gipc3, Gipr, Git1, Git2, Gja1, Gja4, Gja5, Gja8, Gjb1, Gjb2, Gjb3, Gjb5, Gjb6, Gjc1, Gjc2, Gjc3, Gjd4, Gk, Gk2, Gk5, Gkap1,
Gkn1, Gla, Glb1, Glb1l, Glb1l2, Glcci1, Glce, Gldc, Gle1, Glg1, Gli1, Gli2, Glipr1, Glipr1l1, Glipr2, Glis1, Glis2, Glis3, Glmn, Glmp, Glo1, Glod4, Glp1r, Glp2r, Glra1,
Glra4, Glrb, Glrp1, Glrx, Glrx2, Glrx3, Glrx5, Gls, Gls2, Glt1d1, Glt28d2, Glt6d1, Glt6d2, Glt8d1, Glt8d2, Gltp, Glud1, Glul, Glyat, Glycam1, Glyctk, Glyr1, Gm10032, Gm10113, Gm10160,
Gm10190, Gm10203, Gm10277, Gm10300, Gm10337, Gm10382, Gm10384, Gm10392, Gm10406, Gm10428, Gm10447, Gm10549, Gm10642, Gm10643, Gm10644, Gm10645, Gm10654, Gm10663, Gm10699, Gm10715, Gm10717, Gm10718, Gm10719, Gm10720, Gm10722,
Gm10750, Gm10762, Gm10775, Gm10778, Gm10800, Gm10837, Gm10840, Gm10845, Gm10941, Gm10959, Gm10961, Gm10964, Gm10999, Gm11042, Gm11077, Gm11110, Gm11111, Gm11146, Gm11168, Gm11172, Gm11175, Gm1123, Gm11232, Gm11444, Gm11541,
Gm11992, Gm12185, Gm12258, Gm12695, Gm12728, Gm12830, Gm13275, Gm13278, Gm13539, Gm13547, Gm13889, Gm14137, Gm14214, Gm14305, Gm14322, Gm14325, Gm14326, Gm14401, Gm14410, Gm14418, Gm14443, Gm14548, Gm14569, Gm15217, Gm15294,
Gm15446, Gm15517, Gm1553, Gm15557, Gm16181, Gm16253, Gm16968, Gm17190, Gm17268, Gm17324, Gm17349, Gm17535, Gm17617, Gm19426, Gm19684, Gm20390, Gm20403, Gm2042, Gm20422, Gm20431, Gm20441, Gm20449, Gm20458, Gm20479, Gm20481,
Gm20489, Gm20503, Gm20517, Gm20518, Gm20521, Gm20532, Gm20547, Gm20604, Gm20661, Gm20662, Gm20671, Gm20695, Gm20696, Gm20708, Gm20715, Gm21411, Gm21738, Gm21958, Gm21969, Gm21974, Gm21976, Gm21981, Gm21985, Gm21992, Gm2237,
Gm26566, Gm26620, Gm26741, Gm26920, Gm26938, Gm26965, Gm27021, Gm27029, Gm27235, Gm28036, Gm28041, Gm28042, Gm28043, Gm28044, Gm28047, Gm28051, Gm28053, Gm28308, Gm28372, Gm28374, Gm28539, Gm28557, Gm28778, Gm28845, Gm2897,
Gm29094, Gm29394, Gm29427, Gm29609, Gm2a, Gm3086, Gm3336, Gm3558, Gm3604, Gm3625, Gm37240, Gm37388, Gm3739, Gm37988, Gm382, Gm38303, Gm38392, Gm4131, Gm42420, Gm42674, Gm42688, Gm42791, Gm42878, Gm42906, Gm42957,
Gm43191, Gm43302, Gm43552, Gm43720, Gm43738, Gm44503, Gm4491, Gm4792, Gm4861, Gm4894, Gm49342, Gm49486, Gm4952, Gm49948, Gm5089, Gm5105, Gm5108, Gm5111, Gm5113, Gm5134, Gm5142, Gm5148, Gm5150, Gm527, Gm5444,
Gm5447, Gm5464, Gm5468, Gm5475, Gm5600, Gm5617, Gm5627, Gm5901, Gm5916, Gm6034, Gm6133, Gm614, Gm6356, Gm6525, Gm6619, Gm6658, Gm6899, Gm7008, Gm773, Gm8113, Gm8220, Gm826, Gm8369, Gm8439, Gm94,
Gm973, Gm9758, Gm9776, Gm9821, Gm9903, Gm9922, Gm9925, Gm9936, Gm9944, Gm9945, Gm9949, Gm9955, Gm9956, Gm9958, Gm9961, Gm9978, Gm9996, Gmcl1, Gmds, Gmeb1, Gmeb2, Gmfb, Gmfg, Gmip, Gmnn,
Gmppa, Gmppb, Gmpr, Gmpr2, Gmps, Gna11, Gna12, Gna13, Gna14, Gna15, Gnai2, Gnai3, Gnal, Gnao1, Gnaq, Gnas, Gnat1, Gnat2, Gnaz, Gnb1, Gnb1l, Gnb2, Gnb3, Gnb4, Gne,
Gng10, Gng11, Gng12, Gng13, Gng14, Gng2, Gng3, Gng4, Gng5, Gng7, Gngt2, Gnl1, Gnl2, Gnl3, Gnl3l, Gnmt, Gnpat, Gnpda1, Gnpda2, Gnpnat1, Gnptab, Gnptg, Gnrh1, Gnrhr, Gns,
Golga1, Golga2, Golga3, Golga4, Golga5, Golga7, Golga7b, Golgb1, Golim4, Golm1, Golm2, Golph3, Golph3l, Golt1b, Gon4l, Gon7, Gopc, Gorab, Gorasp1, Gorasp2, Gosr1, Gosr2, Got1, Got2, Gp1bb,
Gp5, Gpaa1, Gpalpp1, Gpam, Gpank1, Gpat3, Gpat4, Gpatch1, Gpatch11, Gpatch2, Gpatch2l, Gpatch3, Gpatch4, Gpatch8, Gpbp1, Gpbp1l1, Gpc1, Gpc2, Gpc3, Gpc4, Gpc5, Gpc6, Gpcpd1, Gpd1, Gpd1l,
Gpd2, Gphn, Gphr, Gpi1, Gpihbp1, Gpkow, Gpld1, Gpm6b, Gpn1, Gpn2, Gpn3, Gpnmb, Gpr107, Gpr108, Gpr119, Gpr12, Gpr132, Gpr135, Gpr137, Gpr137b, Gpr137c, Gpr139, Gpr141, Gpr141b, Gpr146,
Gpr15, Gpr151, Gpr152, Gpr153, Gpr155, Gpr156, Gpr157, Gpr158, Gpr15lg, Gpr160, Gpr161, Gpr162, Gpr171, Gpr174, Gpr176, Gpr18, Gpr180, Gpr183, Gpr19, Gpr21, Gpr27, Gpr3, Gpr33, Gpr34, Gpr35,
Gpr37, Gpr37l1, Gpr4, Gpr45, Gpr55, Gpr62, Gpr63, Gpr65, Gpr68, Gpr75, Gpr83, Gpr84, Gpr85, Gpr88, Gprasp1, Gprasp2, Gprasp3, Gprc5a, Gprc5b, Gprc5c, Gprin1, Gprin3, Gps1, Gps2, Gpsm1,
Gpsm2, Gpsm3, Gpt, Gpt2, Gpx1, Gpx2, Gpx3, Gpx4, Gpx5, Gpx6, Gpx7, Gpx8, Gramd1a, Gramd1b, Gramd1c, Gramd2a, Gramd2b, Gramd4, Grap, Grb10, Grb14, Grb2, Grb7, Grcc10, Greb1,
Greb1l, Grep1, Grhl1, Grhl2, Grhl3, Grhpr, Gria2, Gria3, Gria4, Grid1, Grid2, Grid2ip, Grifin, Grik2, Grik4, Grik5, Grin1, Grin2a, Grin2c, Grin2d, Grin3b, Grina, Grip1, Grip2, Gripap1,
Grk2, Grk3, Grk4, Grk5, Grk6, Grm1, Grm2, Grm3, Grm4, Grm6, Grm7, Grm8, Grn, Grpel1, Grpel2, Grsf1, Grtp1, Grwd1, Gsap, Gsc, Gscdt, Gsdma2, Gsdmc, Gsdmc4, Gsdmd,
Gsdme, Gse1, Gsg1l, Gsk3a, Gsk3b, Gskip, Gsn, Gspt1, Gspt2, Gsr, Gss, Gsta2, Gsta3, Gsta4, Gsta5, Gstcd, Gstk1, Gstm1, Gstm2, Gstm3, Gstm4, Gstm5, Gstm6, Gstm7, Gsto1,
Gsto2, Gstp1, Gstp2, Gstp3, Gstt1, Gstt2, Gstt3, Gstt4, Gstz1, Gsx1, Gsx2, Gtf2a1, Gtf2a1l, Gtf2a2, Gtf2b, Gtf2e1, Gtf2e2, Gtf2f1, Gtf2f2, Gtf2h1, Gtf2h2, Gtf2h3, Gtf2h4, Gtf2h5, Gtf2i,
Gtf2ird1, Gtf2ird2, Gtf3a, Gtf3c1, Gtf3c2, Gtf3c3, Gtf3c4, Gtf3c5, Gtf3c6, Gtpbp1, Gtpbp10, Gtpbp2, Gtpbp3, Gtpbp4, Gtpbp6, Gtpbp8, Gtse1, Gtsf1, Gtsf1l, Guca1b, Guca2a, Guca2b, Gucd1, Gucy1a1, Gucy1a2,
Gucy1b1, Gucy2c, Gucy2d, Guf1, Guk1, Gulo, Gulp1, Gusb, Gxylt1, Gyg1, Gykl1, Gypa, Gypc, Gys1, Gzf1, Gzma, Gzmb, Gzmc, Gzme, Gzmm, H13, H1f0, H1f1, H1f10, H1f2,
H1f3, H1f4, H1f5, H1f8, H2-Aa, H2-Ab1, H2-D1, H2-DMa, H2-DMb2, H2-Eb1, H2-Eb2, H2-K1, H2-M10.4, H2-M10.6, H2-Ob, H2-Q10, H2-Q2, H2-Q4, H2-Q6, H2-Q7, H2-T10, H2-T22, H2-T23, H2-T24, H2-T5,
H2ac1, H2ac10, H2ac11, H2ac12, H2ac13, H2ac15, H2ac18, H2ac20, H2ac21, H2ac22, H2ac23, H2ac25, H2ac4, H2ac6, H2ac7, H2ac8, H2aj, H2ax, H2az1, H2az2, H2bc1, H2bc12, H2bc14, H2bc18, H2bc21,
H2bc22, H2bc27, H2bc3, H2bc4, H2bc7, H2bc9, H3-3a, H3c1, H3c2, H4c1, H60b, H6pd, Haao, Habp4, Hacd1, Hacd2, Hacd3, Hacd4, Hace1, Hacl1, Hacl2, Hadh, Hadha, Hadhb, Hagh,
Haghl, Hal, Hamp, Hamp2, Hand1, Hao2, Hap1, Hapln1, Hapln2, Hapln4, Harbi1, Hars1, Hars2, Has1, Has2, Has3, Haspin, Hat1, Haus1, Haus2, Haus3, Haus4, Haus5, Haus6, Haus7,
Haus8, Havcr2, Hax1, Hba-a1, Hba-x, Hbb-bh2, Hbb-bs, Hbegf, Hbp1, Hbq1a, Hbq1b, Hbs1l, Hc, Hcar2, Hccs, Hcfc1, Hcfc1r1, Hcfc2, Hck, Hcls1, Hcn1, Hcn2, Hcn3, Hcn4, Hcrtr1,
Hcrtr2, Hcst, Hdac1, Hdac10, Hdac11, Hdac4, Hdac5, Hdac6, Hdac7, Hdac8, Hdac9, Hdc, Hddc2, Hddc3, Hdgf, Hdgfl2, Hdgfl3, Hdhd2, Hdhd3, Hdhd5, Hdlbp, Hdx, Heatr1, Heatr3, Heatr4,
Heatr5a, Heatr5b, Heatr6, Hebp1, Hebp2, Heca, Hectd1, Hectd2, Hectd3, Hectd4, Hecw2, Heg1, Helb, Hells, Helq, Helt, Helz, Helz2, Hemgn, Hemk1, Hemk2, Hepacam2, Hephl1, Herc1, Herc2,
Herc3, Herc4, Herc6, Herpud1, Herpud2, Hes1, Hes2, Hes3, Hes5, Hes6, Hexa, Hexb, Hexd, Hexim1, Hexim2, Hey2, Heyl, Hfe, Hfm1, Hgd, Hgf, Hgfac, Hgh1, Hgs, Hgsnat,
Hhat, Hhex, Hhipl2, Hibadh, Hibch, Hic1, Hic2, Hid1, Hif1a, Hif1an, Hif3a, Higd1a, Higd1c, Higd2a, Hikeshi, Hilpda, Hinfp, Hint1, Hint2, Hint3, Hip1, Hip1r, Hipk1, Hipk2, Hipk3,
Hipk4, Hira, Hirip3, Hist1h2ap, Hivep1, Hivep2, Hivep3, Hjurp, Hk1, Hk2, Hk3, Hkdc1, Hlcs, Hlf, Hltf, Hlx, Hmbox1, Hmbs, Hmces, Hmcn1, Hmcn2, Hmg20a, Hmg20b, Hmga1, Hmga2,
Hmgb1, Hmgb2, Hmgb3, Hmgcl, Hmgcll1, Hmgcr, Hmgcs1, Hmgcs2, Hmgn1, Hmgn2, Hmgn3, Hmgn5, Hmgxb3, Hmgxb4, Hmmr, Hmox1, Hmox2, Hmx2, Hmx3, Hnf1a, Hnf1b, Hnf4a, Hnmt, Hnrnpa0, Hnrnpa1,
Hnrnpa2b1, Hnrnpa3, Hnrnpab, Hnrnpc, Hnrnpd, Hnrnpdl, Hnrnpf, Hnrnph1, Hnrnph2, Hnrnph3, Hnrnpk, Hnrnpl, Hnrnpll, Hnrnpm, Hnrnpr, Hnrnpu, Hnrnpul1, Hnrnpul2, Hoga1, Homer1, Homer2, Homer3, Homez, Hook1, Hook2,
Hook3, Hopx, Hormad2, Hoxa1, Hoxa10, Hoxa11, Hoxa3, Hoxa4, Hoxa5, Hoxa6, Hoxa7, Hoxa9, Hoxb13, Hoxb2, Hoxb3, Hoxb4, Hoxb5, Hoxb6, Hoxb7, Hoxb8, Hoxc10, Hoxc12, Hoxc4, Hoxc5, Hoxc6,
Hoxc9, Hoxd10, Hoxd12, Hoxd13, Hoxd3, Hoxd4, Hoxd8, Hp, Hp1bp3, Hpca, Hpcal1, Hpcal4, Hpd, Hpdl, Hpf1, Hpgd, Hpgds, Hpn, Hprt1, Hps1, Hps3, Hps4, Hps5, Hps6, Hpse,
Hpx, Hr, Hras, Hrc, Hrct1, Hrg, Hrh1, Hrh2, Hrh3, Hrh4, Hrk, Hrnr, Hrob, Hs1bp3, Hs2st1, Hs3st1, Hs3st3a1, Hs3st3b1, Hs3st4, Hs3st6, Hs6st1, Hs6st2, Hs6st3, Hsbp1, Hscb,
Hsd11b1, Hsd11b2, Hsd17b10, Hsd17b11, Hsd17b12, Hsd17b13, Hsd17b14, Hsd17b2, Hsd17b4, Hsd17b7, Hsd17b8, Hsd3b2, Hsd3b4, Hsd3b7, Hsdl1, Hsdl2, Hsf1, Hsf2, Hsf2bp, Hsf4, Hsfy2, Hsh2d, Hsp90aa1, Hsp90ab1, Hsp90b1,
Hspa12a, Hspa13, Hspa14, Hspa1a, Hspa1b, Hspa1l, Hspa2, Hspa4, Hspa4l, Hspa5, Hspa8, Hspa9, Hspb1, Hspb2, Hspb3, Hspb6, Hspb7, Hspb8, Hspb9, Hspbap1, Hspbp1, Hspd1, Hspe1, Hspg2, Hsph1,
Htatip2, Htatsf1, Htr1a, Htr1b, Htr1d, Htr2b, Htr2c, Htr3a, Htr4, Htr5a, Htr6, Htra1, Htra2, Htra3, Htra4, Hunk, Hus1, Huwe1, Hvcn1, Hyal1, Hyal2, Hyal3, Hycc1, Hycc2, Hyi,
Hykk, Hyls1, Hyou1, Hypk, Iah1, Iars1, Iars2, Iba57, Ibtk, Ica1, Ica1l, Icam1, Icam2, Icam5, Ice1, Ice2, Icmt, Icos, Icosl, Id1, Id2, Id3, Id4, Ide, Idh1,
Idh2, Idh3a, Idh3b, Idh3g, Idi1, Idnk, Ido1, Ido2, Ids, Idua, Ier2, Ier3, Ier3ip1, Ier5, Ier5l, Iffo1, Iffo2, Ifi203, Ifi204, Ifi205, Ifi206, Ifi207, Ifi208, Ifi209, Ifi211,
Ifi213, Ifi214, Ifi27, Ifi27l2a, Ifi30, Ifi35, Ifi44, Ifi47, Ifih1, Ifit1, Ifit1bl1, Ifit1bl2, Ifit2, Ifit3, Ifit3b, Ifitm1, Ifitm10, Ifitm2, Ifitm3, Ifitm5, Ifitm7, Ifna11, Ifna4, Ifna5, Ifna9
